CCNC
Homo sapiens, Enrichr library BioPlex 2017

Set type: proteins that physically interact with the named protein or belong to its complex
Resource: http://bioplex.hms.harvard.edu/

Genes (32):
MED7 MED19 MED6 MED11 SPEN MED17 MED28 MED14 MED25 MED12L MED1 MED31 MED15 MED13 LZIC MED9 MED12 MED20 MED21 MED10 MED4 MED16 CDK19 MED13L MED18
MED8 MED27 MED23 MED29 MED24 CDK8 MED22
